# perinuclear endoplasmic reticulum

Organism: Xenopus laevis
Source: Gene Ontology annotations
Aspect: cellular component
Evidence codes: IEA electronic annotation

The portion of endoplasmic reticulum, the intracellular network of tubules and cisternae, that occurs near the nucleus. The lumen of the perinuclear endoplasmic reticulum is contiguous with the nuclear envelope lumen (also called perinuclear space), the region between the inner and outer nuclear membranes.

Genes annotated directly: located in, IEA (4):
- osbpl3.L (oxysterol binding protein like 3 L homeolog)
- osbpl3.S (oxysterol binding protein like 3 S homeolog)
- osbpl6.L (oxysterol binding protein like 6 L homeolog)
- osbpl6.S (oxysterol binding protein like 6 S homeolog)

Further genes annotated to more specific terms (3):
dgat2.L mogat2.2.L mogat2.L

Identifier: GO:0097038
Synonyms: perinuclear ER
Parent terms: is a cellular anatomical structure; part of endoplasmic reticulum; part of perinuclear region of cytoplasm
Child terms with annotated genes: perinuclear endoplasmic reticulum membrane (3)
